Organism: Xenopus tropicalis
Source: Gene Ontology annotations
Aspect: biological process
Evidence codes: IEA electronic annotation

Genes annotated directly (2):
- dao (D-amino-acid oxidase): acts upstream of or within, IEA
- ddo (D-aspartate oxidase): acts upstream of or within, IEA

GO term: obsolete D-amino acid metabolic process
OBSOLETE. The chemical reactions and pathways involving D-amino acids, the D-enantiomers of amino acids.
Identifier: GO:0046416
Synonyms: D-amino acid metabolism
